# Bardet-Biedl syndrome 17

Organism: Xenopus tropicalis
Source: Alliance of Genome Resources disease annotations
Evidence codes: IEA electronic annotation

A Bardet-Biedl syndrome that has material basis in homozygous or compound heterozygous mutation in the LZTFL1 gene on chromosome 3p21.

Associated genes (1):
- lztfl1 (leucine zipper transcription factor like 1): implicated via orthology, IEA based on LZTFL1 (Hsa), Lztfl1 (Mmu)

Identifier: DOID:0110139
Synonyms: BBS17; LZTFL1-RELATED CONDITION
Parent terms: is a Bardet-Biedl syndrome
